L-alanine:glyoxylate transaminase activity
Xenopus tropicalis, Gene Ontology annotations

Catalysis of the reaction: L-alanine + glyoxylate = pyruvate + glycine.

Identifier: GO:0008453
Synonyms: alanine-glyoxylate aminotransferase activity; alanine-glyoxylate transaminase activity
Parent terms: is a L-alanine:oxo-acid transaminase activity
Aspect: molecular function
Evidence codes: IBA biological aspect of ancestor; IEA electronic annotation; ISS sequence or structural similarity

Genes annotated directly (3):
- agxt (alanine--glyoxylate and serine-- pyruvate aminotransferase): enables, IEA; IBA
- agxt2 (alanine--glyoxylate aminotransferase 2): enables, IEA; IBA
- mgat4a (alpha-1,3-mannosyl-glycoprotein 4-beta-N-acetylglucosaminyltransferase A): enables, ISS
